GO term: notochord morphogenesis
Species: Danio rerio
Database: Gene Ontology annotations
Description: The process in which the anatomical structures of the notochord are generated and organized. The notochord is a mesoderm-derived structure located ventral of the developing nerve cord. In vertebrates, the notochord serves as a core around which other mesodermal cells form the vertebrae. In the most primitive chordates, which lack vertebrae, the notochord persists as a substitute for a vertebral column.
Identifier: GO:0048570
Parent terms: is a embryonic organ morphogenesis; part of notochord development
Child terms with annotated genes: notochord formation (3)
Aspect: biological process
Evidence codes: IGI genetic interaction; IMP mutant phenotype; ISS sequence or structural similarity

Genes annotated directly (23):
- emilin3a (elastin microfibril interfacer 3a): acts upstream of or within, IGI with ZFIN:ZDB-MRPHLNO-140114-3, ZFIN:ZDB-MRPHLNO-140114-5 PMID:24131633; IGI with ZFIN:ZDB-MRPHLNO-140114-6, ZFIN:ZDB-MRPHLNO-140114-7 PMID:24131633
- col27a1a (collagen, type XXVII, alpha 1a): acts upstream of or within, IGI with ZFIN:ZDB-MRPHLNO-100119-2, ZFIN:ZDB-MRPHLNO-100119-4 PMID:20041163; IMP PMID:20041163
- col27a1b (collagen, type XXVII, alpha 1b): acts upstream of or within, IGI with ZFIN:ZDB-MRPHLNO-100119-2, ZFIN:ZDB-MRPHLNO-100119-4 PMID:20041163
- loxl5b (lysyl oxidase-like 5b): acts upstream of or within, IGI with ZFIN:ZDB-GENO-090113-1, ZFIN:ZDB-MRPHLNO-070919-4 PMID:18816837
- crim1 (cysteine rich transmembrane BMP regulator 1 (chordin-like)): acts upstream of or within, IMP PMID:16524703
- ccdc57 (coiled-coil domain containing 57): acts upstream of or within, IMP PMID:36862758
- tdgf1 (teratocarcinoma-derived growth factor 1): acts upstream of or within, IMP PMID:9007234
- b4galt1 (beta-1,4-galactosyltransferase 1): acts upstream of or within, IMP PMID:16904099
- gon4lb (gon-4 like b): acts upstream of or within, IMP PMID:29615614
- npc1 (Niemann-Pick disease, type C1): acts upstream of or within, IMP PMID:33722902
- ppp1r35 (protein phosphatase 1, regulatory subunit 35): involved in, ISS
- fbn3 (fibrillin 3): acts upstream of or within, IGI with ZFIN:ZDB-GENO-090113-1, ZFIN:ZDB-MRPHLNO-070919-4 PMID:18816837; IMP PMID:18816837
- uts2r3 (urotensin-2 receptor 3): acts upstream of or within, IMP PMID:36862758
- cfap20 (cilia and flagella associated protein 20): acts upstream of or within, IMP PMID:36329026
- vangl2 (VANGL planar cell polarity protein 2): acts upstream of or within, IMP PMID:9007234
- bmpr2a (bone morphogenetic protein receptor type 2a): acts upstream of or within, IMP PMID:18222420
- emilin3b (elastin microfibril interfacer 3b): acts upstream of or within, IGI with ZFIN:ZDB-MRPHLNO-140114-3, ZFIN:ZDB-MRPHLNO-140114-5 PMID:24131633; IGI with ZFIN:ZDB-MRPHLNO-140114-6, ZFIN:ZDB-MRPHLNO-140114-7 PMID:24131633
- stat3 (signal transducer and activator of transcription 3 (acute-phase response factor)): acts upstream of or within, IMP PMID:36659403
- lamc1 (laminin subunit gamma 1): acts upstream of or within, IMP PMID:23594742
- lmx1bb (LIM homeobox transcription factor 1, beta b): acts upstream of or within, IGI with ZFIN:ZDB-GENO-251009-3 PMID:40829147
- dstyk (dual serine/threonine and tyrosine protein kinase): acts upstream of or within, IMP PMID:31980602
- inppl1a (inositol polyphosphate phosphatase like 1a): acts upstream of or within, IMP PMID:40209709
- npc2.1 (NPC intracellular cholesterol transporter 2, tandem duplicate 1): acts upstream of or within, IMP PMID:33722902

Further genes annotated to more specific terms (3):
foxh1 pacsin3 tbxta
